Organism: Homo sapiens
Source: Gene Ontology annotations
Aspect: biological process
Evidence codes: IEA electronic annotation

Genes annotated directly: involved in, IEA (5):
BGLAP SP7 TNFRSF11A SP1 FOS

GO term: cellular response to zinc ion starvation
Any process that results in a change in state or activity of a cell (in terms of movement, secretion, enzyme production, gene expression, etc.) as a result of deprivation of zinc ions.
Identifier: GO:0034224
Synonyms: cellular response to zinc ion limitation; cellular response to zinc starvation
Parent terms: is a cellular response to starvation; is a response to zinc ion starvation
